Organism: Mus musculus
Source: Enrichr library Allen Brain Atlas
Set type: genes expressed above or below the brain average in a brain structure
Resource: http://www.brain-map.org/

Up-regulated or higher (301):
Abca12, Abcb11, Abcc12, Acot4, Acvr2b, Adam20, Agbl3, Alas2, Ankrd1, Ankrd17, Ankrd60, Ap1m2, Arhgef16, Arsi, Asb7, Atm, Aurkc, B4galt4, Bard1, Bhmt2, Bpi, Bpifa2, Bpifb4, Bpifb6, Bst1,
Btnl2, Bub1b, C10ORF128, C1d, C1ORF146, C1ORF162, C1ORF185, C1ORF52, C1qtnf6, C9ORF116, C9ORF171, Calcrl, Cpb2, Ccdc116, Ccl5, Cd300ld, Cd300lf, Cdh16, Ces5a, Chic2, Chmp6, Chrna10, CHST6, Chst9, Chsy1,
Ciao2a, Cidea, Clec10a, Clec7a, Cnga1, Cngb3, Cntln, Colec10, Cox15, Cpa5, Cpsf4l, Crabp1, Crb1, Crls1, Crx, Csn3, Cwh43, CXORF65, CYP2C9, Cytip, Dclre1c, Dcx, Dedd, Cr2, Depdc1b,
Dhrs9, Dll1, Dnajb9, Dnajc5g, Dpep2, Dpp4, Drd3, Dtymk, Dusp23, Dynlt4, Efna4, Ehf, Emp1, Entpd8, Eri1, Fabp4, Fgf4, Figla, Foxa3, Ftmt, Fzd10, Gabrr1, Gata1, Gatc, Gdf15,
Gen1, Ggps1, Ghdc, Glod5, Gltpd2, Gna14, Gng4, Gngt1, Gnrh1, Golga4, Gp6, Gpr141, Gpr65, Gprc5a, Gucy2f, Gzma, Has2, Hcrtr2, Hexd, HIST2H3A, Hnf1a, Hnf4g, Htr7, Il1a, Il1rl2,
Il1rn, Il20rb, Il36b, Inhba, INS, Ints2, Ipo13, Itga1, Itga4, Kank3, Kdelr2, Kel, Kif26a, Kiss1, Klhl31, Klk9, Krt6b, Krtap15-1, Lcn2, Lcn6, Lgr6, Liph, Lipt1, Llph, Lmln,
Lrfn3, Lrr1, Lyg2, Lypd5, Magohb, Mall, Mctp1, Mei4, Mfsd2b, Ms4a13, Mtap, Mtr, Mycbp, Myo1g, Myocd, Ncapg2, Ndst4, Neil2, Nek8, Neu4, Nhlh1, Nlrc5, Nlrp9b, Nmb, Noto,
Npc1l1, Nphp1, Nphs1, Nr2e1, Nr5a1, Or10a2, Or10c1, Or10s1, Or13j1, OR1L6, Or2v2, Or52b2, Or56a3, OR7A17, OR7C1, Or8d4, Otx1, Ovch2, Paox, Pbk, Pcdha3, Pcdhb5, Pde6b, Pdia2, Pemt,
Pglyrp3, Pik3c2a, Pla2g4c, Plac8l1, Plin1, Pnma5, Pot1a, Ppfibp1, Prdm1, Prim1, Prom1, Prps1l1, Prpsap1, Prr15l, Prrt4, Psapl1, Psma8, Ptger2, Ptprh, Pum1, Qrich2, Rab3d, Rab44, Rac2, Rad51c,
Rapgef6, Rapsn, Rasa2, Rhag, Rorc, Rps27l, S100g, Selp, Senp8, Serpina5, Serpinb2, Spic, Shc4, Siglec1, Six5, Slc11a1, Slc12a1, Slc13a2, Slc16a5, Slc16a8, Slc22a14, Slc35f2, Slc6a19, Slc7a7, Slco4c1,
Slmap, Smyd1, Snai3, Snapc2, Snapc5, Sntg2, Sox11, Sox9, Sp8, Spag11b, Spata22, Spns3, Srd5a1, Steap3, Sult6b1, TAS2R10, Tatdn3, Tbc1d21, Tff3, Tfpi2, Tgm6, Tlr1, Tlr2, Tmc2, Tmem179b,
Tmem181a, Tmem40, Tmem52, Tmem54, Tmprss15, Tnfrsf8, Tpmt, Trim40, Trip13, Trpm1, Tshb, Ubqlnl, Ugt2a1, Ugt3a1, Upf3b, Uxt, Vgll2, Vipr2, Ybey, Ydjc, Zbtb39, Zfp511, Zfp82, Zfyve21, ZNF595,
Zp3

Down-regulated or lower (300):
A1bg, Ache, Acly, Acsl1, Acsl3, Acy1, Adamtsl2, Adamtsl4, Adcy7, Aga, Agtr2, Aifm2, Ak4, Akap12, Akr7a5, Aktip, Aldoc, Alg2, Ampd2, Angpt4, Angptl6, Ankrd24, Ankrd55, Anxa10, Apeh,
Arap1, Arhgef40, Arl6ip4, Armc9, As3mt, Tat, Atg4b, Atl3, Atmin, Atp13a4, Atp5mc3, Atp7b, Atp8a2, Auh, B3galt5, Bbs2, Bend6, Blmh, BOD1L1, Btd, C11ORF74, C16ORF70, C17ORF53, C4ORF50, Cacna2d3,
Caprin1, Carmil3, Caskin1, Cbln1, Cct8, Cd81, Cgnl1, Chpf, Chst3, Ciao1, Cib2, Clasp2, Clcn5, Clic6, Cog5, Col15a1, Col4a5, Cops9, Cr1l, Crebl2, Cript, Cstb, Cubn, Cyp26b1, CYP4A22,
Cysltr1, Dennd2c, Dgcr2, Dgkq, Dhrs13, Dip2c, Dnali1, Dus4l, E2f3, Eci1, Eci2, Eef2, Efemp2, Eif1b, Eml2, Enpp5, Entpd3, Ephb2, Ephb6, Etfrf1, Ets1, Exosc4, Fam120b, Fam149a, Fam20b,
Fbxl13, Fbxl17, Fbxw8, Fermt2, Fgf13, Fgf9, Fggy, fh, Flnb, Fmo4, Fnta, Folr1, G6pc3, Gabrq, Galr1, Gas6, Ggct, Glb1, Glrx5, Gpr108, Grsf1, Gtf2h4, Ppox, Hcrtr1, Hdac8,
Hdhd3, Hes7, Hmx3, Hsd17b11, Hspa4l, Hspd1, Hyou1, Ift46, Igfals, Il1r1, Il33, Il6st, Ino80d, Inpp5f, Irx2, Itga9, Itprid1, Kank4, Kbtbd2, Mpp1, Klf7, Klhdc10, Kndc1, Lamtor2, Ldlr,
Letmd1, Lgals2, Lhx1, Lmtk3, Lrfn5, Lrguk, Lrpprc, Lrrc39, Lrrcc1, Ltbp3, M6pr, Mad1l1, Maea, Mafk, Mark4, Megf11, Mitd1, Mpi, Mpp4, Mrap2, Mrpl22, Mrpl9, Mrps34, Msto1, Mthfsd,
Naxe, Ndufa6, Ndufb5, Ndufs1, Ndufs8, Nek1, Nenf, Nrf1, Nfic, Nodal, Nop53, Nova1, Nrbp1, Nrsn2, Nxn, Olig3, Oprl1, Or51d1, Or51s1, Orc3, Osbpl9, Otx2, Pcbp4, Pcdh7, Pcnx3,
Pcsk1n, Pdcd2, Pdia4, Pdk3, Pgm1, Pigp, Pip5kl1, Plaat3, Plcb4, Plg, Pnkd, Polr1c, Pparg, Ppip5k2, Prkra, Prodh2, Prss58, Ptpn11, Ptprcap, Pvalb, Pygb, Rab38, Rap1gap, Rassf6, Rbms3,
Rcan3, Rchy1, Ret, Rgn, Rhoj, Rimklb, Rnf19b, Rpl26, Rpl37a, Rpn2, Rprd2, Rps24, Rps28, Rps8, Rsad2, Sfxn4, Six3, Slc16a6, Slc1a6, Slc27a2, Slc38a12, Smg6, Snap29, Sncg, Sntn,
Snx12, Snx31, Spata4, Spint2, Srgap1, Ssr1, St8sia4, Stard10, Suox, Syce2, Syt2, Tbc1d7, Tbcd, Tm2d3, Tmem126b, Tmem208, Tmem43, Tnfsf14, Tonsl, Tppp3, Trabd, Traf2, Trappc4, Trmt112, Tsc22d4,
Tshz2, Tsku, Tspan6, Ttc21a, Ttll8, Tulp1, Ube2l6, Ubfd1, Ucp3, Vat1l, Washc3, Wbp2, Whrn, Wnt9a, Wwp2, Yif1a, Yipf2, Yju2, Zbtb8os, Zfhx3, Zfp512, Zfp521, Zfp609, ZNF35, ZNF665

Gene list: Anterior olfactory nucleus
